Adult-Onset Still Disease
Homo sapiens, Harmonizome dataset DisGeNET Gene-Disease Associations

Link: https://www.disgenet.org/browser/0/1/0/C0085253
Set type: disease
Association: gene-disease associations curated from genetic association studies
Measurement: genetic association by data aggregation from genome-wide association and other genetic association studies

Genes (73):
ACR AIM2 ALB ATG5 BAG1 CASP1 CCL2 CCN1 CD68 CLEC7A CLU CRP CXCL10 CXCL12 CXCL8 CXCR3 CXCR4 DCTN4 FAS FASLG FCGR1A FCGR2A FCGR2B FCGR2C GCK
GNAO1 GTF2H1 HLA-DPB1 HLA-DQB1 HLA-DQB2 HLA-DRB1 HMOX1 ICAM1 IFI16 IFNG IL10 IL15 IL17A IL18 IL18BP IL1A IL1B IL1RN IL23A IL33 IL37 IL4 IL6 ITGAM KHDRBS1
MAP4K3 MEFV MIF MPO NLRP12 NLRP3 NOD2 NUP62 PLAC8 RARB RBM45 RTN3 SAA1 SAA2 SAFB SELL SMUG1 SQSTM1 STAT3 TLR4 TNF TNFRSF1A TP53
